Organism: Homo sapiens
Source: ChEA3 tissue library, ovary
Content: genes co-expressed with the factor in samples of this tissue

Co-expressed genes (300):
RP11-502F1.2, RP11-104D21.2, STK32B, RP11-813N20.2, LL22NC03-102D1.16, AC016724.6, RP11-170N16.1, TAAR6, AC027124.2, CTC-233O10.1, MRPS11P1, ABITRAMP1, CRIP1P2, RP11-363G10.3, CYCSP44, CTD-2324A24.2, UGT2B26P, RP11-543F8.3, IGLVVI-22-1, CKS1BP5, SYT14, SDR42E1P3, KCNJ16, TATDN2P3, NDUFS5P6,
IGLV3-29, IGKV1OR-3, SHISA2, RP11-169I9.2, HIGD1AP15, STC2, GPR15, KLHDC7A, RP11-356M20.1, STS, CTD-2266L18.1, SNTB1, KRTAP17-1, FXYD6-FXYD2, RP11-547L9.1, RP11-520P18.1, IGHD3-10, SERF1AP1, AC104306.4, B3GALT5, DEFB133, RP11-600G3.1, OR8J3, WI2-2373I1.1, CYP2C60P,
OR4A9P, RPL38P4, CRYM, RP11-536C10.2, ATP5F1AP1, RP11-468N14.4, IGHD2-15, TRAJ61, CTD-2206N4.1, RP1-172I22.1, KB-1125A3.14, CH17-223I5.10, RP11-146F11.3, LL22NC03-30E12.10, RPS27P5, BPY2, BPY2B, BPY2C, OR8I4P, RP11-313I2.6, IGHD3-9, GUCY2EP, PRODH, H2BC2P, RP11-45H22.1,
SOCS2P1, RP11-125A15.3, KRTAP9-1, FXYD2, IGHD3-3, RP1-81D8.6, RP11-932O9.3, OR4U1P, RP11-324E6.4, UBE2Q2P8, AC006335.2, AC068287.1, CTD-2278B20.1, CTC-512J14.1, PAG1, RP11-485B17.5, GPM6BP3, DEFB113, TUNAR, RP5-1173P7.1, KRTAP19-6, RP5-1125M8.3, ITGAD, CDH16, MTCO3P41,
IGHD2-8, RP11-75A5.1, SLC9B1P1, PPARGC1A, RP11-12P19.2, RP11-384D10.1, LCN1P2, AC005042.3, FIGLA, RP11-598D12.5, TMEM178B, PRR20FP, RP11-299H22.4, RP3-354J5.3, IGLJ6, RPL34P3, IGHV3-50, AC008746.9, RP11-56L13.6, RP11-38O23.3, KRTAP9-11P, RP11-79C6.1, RP11-373N24.2, UCP1, RP11-633G11.1,
IGLJ4, KRTAP20-1, SULT1C4, RP6-14C6.3, RP11-474O21.2, RP11-286H14.1, RP3-357I16.1, TRAJ41, IGKV2-36, RP1-253B10.2, RP11-390F10.3, RP11-480D4.5, GAL3ST1, IGHD2-2, RP11-417P24.1, RP11-536C10.15, TRAJ58, RP4-562D20.2, CYCSP22, RP5-1077B9.5, MTND4LP16, GXYLT1P6, RP11-468N14.09, RP11-630H24.3, RP11-492M19.3,
RP11-163I18.2, TRAJ54, SLC17A3, KRTAP22-1, RP11-467N20.6, IGLJ5, H2ACP1, RP11-165D20.1, KRTAP12-3, AC005176.1, RP11-285A15.1, RP1-73A14.2, RP13-526J3.1, RP11-829H16.1, IGLV3-26, RP11-148O7.2, RP11-467N20.11, GLUD1P5, RP11-368E13.1, OR5J7P, RP11-529A4.5, OR4A44P, RP11-627K11.5, IGHD3OR15-3A, IGHD3OR15-3B,
RP11-497K15.1, RP11-626K17.2, TUBB4BP4, RP11-536P16.8, RP11-472F19.1, RP11-480G7.3, RP11-19P22.6, AC012671.2, RP11-683L23.6, AC136352.1, RPL31P54, RP11-229C3.4, NF1P3, RP11-157L3.3, IGLV3-31, RP13-77O11.11, AP1B1P2, UBE2V1P10, AC005626.3, RP4-657M3.2, RP11-485B17.3, TUBBP11, IGLV3-7, CTD-2027G2.1, RP11-2L13.1,
RP11-143N13.4, RP11-80F22.16, RP1-127L4.10, RP11-453N3.7, OR4A2P, RP11-651H2.1, RP11-536P16.4, CST9LP1, RPL38P1, BTG3P1, RP11-323C15.1, AE000660.21, IGLV3-4, OR8U8, FRG2GP, IGHVIII-67-3, RP11-341G2.3, TRAJ8, RP11-212D3.2, RP11-450H5.3, RP11-368M16.8, OR10AK1P, RP11-386D6.3, PGBD4P4, RP11-726G23.6,
RP5-1051D14.2, RP11-281H11.2, RP11-567B20.1, OR5B15P, RP11-234P3.4, RP11-463J7.1, RP11-93K22.7, RPL36P1, REXO1L9P, RP11-424E7.5, IGHJ1P, RP11-478H13.4, RP11-686N4.1, RP11-529J17.5, RP11-790I12.4, RP11-279O22.1, OR4R1P, RP11-960H2.1, WI2-2221J1.1, RP11-745K9.2, AC114755.2, CTD-2132H18.3, RP5-866L20.2, METTL21C, OR5BM1P,
ZNF70P1, SUMO2P2, RP11-822P1.1, RP1-302D9.5, LL22NC03-84E4.13, RP11-292K15.1, LSM6P2, IGKV2-23, AC073987.2, RP11-578F21.13, RP11-139F9.1, RP11-700E23.3, RPL22P5, RP11-216P16.6, GU182352.4, RP11-436P7.2, RNF138P2, IGKV3-31, PDCL2P1, RP11-654C22.1, RP5-905H7.4, TRAJ57, IGHV8-51-1, RP11-380N8.6, RP3-354N19.1,
RP11-443C10.3, RP11-453D21.1, RP11-107P7.2, RP11-282M24.1, SDR42E1P4, RP11-654F3.1, RPS29P13, REREP2Y, RP11-107G24.3, KRTAP7-1, RP11-438L7.3, PRELID3BP2, RPS29P25, SNRPGP6, RP5-1014O16.1, LA16C-60G3.5, RPL7AP13, RP11-586K12.7, RP11-31A23.1, RP5-1193P9.2, RP11-197P3.1, CTD-3073N11.7, RP11-512G4.1, RP11-358N4.5, CTD-2616J11.15

Transcription factor: HELT (helt bHLH transcription factor)
